LINC01768
Homo sapiens, Enrichr library lncHUB lncRNA Co-Expression

Set type: genes whose expression correlates most with the named gene across public RNA-seq samples
Resource: https://amp.pharm.mssm.edu/lnchub/

Genes (100):
- ACSS3 (acyl-CoA synthetase short chain family member 3)
- AGTR1 (angiotensin II receptor type 1)
- ATP6AP2 (ATPase H+ transporting accessory protein 2)
- ATP6V0A4 (ATPase H+ transporting V0 subunit a4)
- ATP6V0D2 (ATPase H+ transporting V0 subunit d2)
- ATP6V1A (ATPase H+ transporting V1 subunit A)
- ATP6V1G3 (ATPase H+ transporting V1 subunit G3)
- BMPR1B (bone morphogenetic protein receptor type 1B)
- BSND (barttin CLCNK type accessory subunit beta)
- C5AR2 (complement C5a receptor 2)
- CA12 (carbonic anhydrase 12)
- CACNB2 (calcium voltage-gated channel auxiliary subunit beta 2)
- CARTPT (CART prepropeptide)
- CIPC (CLOCK interacting pacemaker)
- CLCNKB (chloride voltage-gated channel Kb)
- CLDN8 (claudin 8)
- CLEC3A (C-type lectin domain family 3 member A)
- CLNK (cytokine dependent hematopoietic cell linker)
- CNTNAP5 (contactin associated protein family member 5)
- CR1L (complement C3b/C4b receptor 1 like)
- CT62 (cancer/testis associated 62)
- DCDC1 (doublecortin domain containing 1)
- DENND1B (DENN domain containing 1B)
- DMRT2 (doublesex and mab-3 related transcription factor 2)
- DNAJC1 (DnaJ heat shock protein family (Hsp40) member C1)
- DUSP15 (dual specificity phosphatase 15)
- ENPP5 (ectonucleotide pyrophosphatase/phosphodiesterase family member 5)
- ERP27 (endoplasmic reticulum protein 27)
- ESR1 (estrogen receptor 1)
- FAM241A (family with sequence similarity 241 member A)
- FGF10 (fibroblast growth factor 10)
- FOXI1 (forkhead box I1)
- GASK1B (golgi associated kinase 1B)
- GATA3 (GATA binding protein 3)
- GCOM1 (GCOM1, MYZAP-POLR2M combined locus)
- GPD1L (glycerol-3-phosphate dehydrogenase 1 like)
- GPRC6A (G protein-coupled receptor class C group 6 member A)
- GPRIN3 (GPRIN family member 3)
- HCAR1 (hydroxycarboxylic acid receptor 1)
- HEPACAM2 (HEPACAM family member 2)
- HSD11B2 (hydroxysteroid 11-beta dehydrogenase 2)
- IRX2 (iroquois homeobox 2)
- IRX2-DT (IRX2 divergent transcript)
- ITPRID2 (ITPR interacting domain containing 2)
- KCNE4 (potassium voltage-gated channel subfamily E regulatory subunit 4)
- KCNJ3 (potassium inwardly rectifying channel subfamily J member 3)
- KIF13B (kinesin family member 13B)
- KLHL3 (kelch like family member 3)
- LAMB4 (laminin subunit beta 4)
- LIN7A (lin-7 cell polarity scaffold A)
- LMX1B (LIM homeobox transcription factor 1 beta)
- LOC107983987 (small integral membrane protein 34B)
- LRRC14B (leucine rich repeat containing 14B)
- MALRD1 (MAM and LDL receptor class A domain containing 1)
- MAN2A1 (mannosidase alpha class 2A member 1)
- MAP10 (microtubule associated protein 10)
- MINDY1 (MINDY lysine 48 deubiquitinase 1)
- MOB1B (MOB kinase activator 1B)
- MRPS30 (mitochondrial ribosomal protein S30)
- MUC20 (mucin 20, cell surface associated)
- MYO1H (myosin IH)
- MYZAP (myocardial zonula adherens protein)
- NEK10 (NIMA related kinase 10)
- NMBR (neuromedin B receptor)
- NUCB2 (nucleobindin 2)
- OR1L8 (olfactory receptor family 1 subfamily L member 8)
- OXCT1 (3-oxoacid CoA-transferase 1)
- PCSK1 (proprotein convertase subtilisin/kexin type 1)
- PIP (prolactin induced protein)
- PKIB (cAMP-dependent protein kinase inhibitor beta)
- PLA2G4F (phospholipase A2 group IVF)
- PLCG2 (phospholipase C gamma 2)
- PVALB (parvalbumin)
- RABEP1 (rabaptin, RAB GTPase binding effector protein 1)
- RGS22 (regulator of G protein signaling 22)
- RNF152 (ring finger protein 152)
- RTP2 (receptor transporter protein 2)
- SCUBE2 (signal peptide, CUB domain and EGF like domain containing 2)
- SERPINI1 (serpin family I member 1)
- SETMAR (SET and mariner transposase domain methyltransferase)
- SLC16A7 (solute carrier family 16 member 7)
- SLC39A6 (solute carrier family 39 member 6)
- SLC4A1 (solute carrier family 4 member 1 (Diego blood group))
- SMIM34 (small integral membrane protein 34)
- SREBF1 (sterol regulatory element binding transcription factor 1)
- STAP1 (signal transducing adaptor family member 1)
- SYT10 (synaptotagmin 10)
- SYT13 (synaptotagmin 13)
- TBC1D1 (TBC1 domain family member 1)
- TBC1D14 (TBC1 domain family member 14)
- TBC1D9 (TBC1 domain family member 9)
- TMEM213 (transmembrane protein 213)
- TMEM25 (transmembrane protein 25)
- TMEM38A (transmembrane protein 38A)
- TPRG1 (tumor protein p63 regulated 1)
- TSPAN5 (tetraspanin 5)
- USP14 (ubiquitin specific peptidase 14)
- XBP1 (X-box binding protein 1)
- ZNF552 (zinc finger protein 552)
- ZNRF3 (zinc and ring finger 3)
